# mitotic chromosome condensation (GO:0007076)

Organism: Drosophila melanogaster
Source: FlyEnrichr library GO Biological Process GeneRIF Predicted zscore
Set type: genes predicted for the term from their co-expression with genes already linked to it

Genes (13):
- asp (abnormal spindle)
- Cenp-C (Centromeric protein-C)
- CoRest (CoRest)
- dup (double parked)
- feo (fascetto)
- Klp67A (Kinesin-like protein at 67A)
- Marcal1 (Marcal1)
- mu2 (mutator 2)
- nito (spenito)
- Nup154 (Nucleoporin 154kD)
- polybromo (polybromo)
- rig (rigor mortis)
- Sas-4 (Spindle assembly abnormal 4)
